Organism: Mus musculus
Source: Rat Genome Database disease ontology annotations
Evidence codes: IAGP association of genotype and phenotype; ISO sequence orthology

Genes annotated directly (1):
- Rogdi (rogdi homolog): IAGP from MouseDO; ISO from CTD; ISO from OMIM; 1 more

Disease: Kohlschutter-Tonz syndrome
A syndrome characterized by severe global developmental delay, early-onset intractable seizures, spasticity, and amelogenesis imperfecta that has material basis in homozygous or compound heterozygous mutation in ROGDI on chromosome 16p13.3.
Identifier: DOID:0111668
Synonyms: amelocerebrohypohidrotic syndrome; epilepsy and yellow teeth; epilepsy-dementia-amelogenesis imperfecta; epilepsy-dementia-amelogenesis imperfecta syndrome; epilepsy, dementia, and amelogenesis imperfecta; Kohlschutter's syndrome
Parent terms: is a autosomal recessive disease; is a dementia; is a epilepsy; is a amelogenesis imperfecta; is a syndrome
